Transcription factor: ZBTB11 (zinc finger and BTB domain containing 11)
Species: Homo sapiens
Database: ChEA3 tissue library, muscle
Content: genes co-expressed with the factor in samples of this tissue

Co-expressed genes (300):
AHCTF1, VCPIP1, ZNF451, WAPL, SBNO1, AFTPH, PIKFYVE, TRIP11, MAP3K2, POLK, ZNF510, FNIP1, INVS, GDAP2, CDK13, BLTP3B, RBBP5, NBEAL1, SENP6, TTC21B, ZNF148, SAMD8, LIN7C, ZNF654, RB1CC1,
ZNF484, DMXL1, MED13, PTAR1, ERCC6L2, ZZZ3, ZBED6, TNKS, ARFGEF1, CACUL1, PHF3, FOXN2, ATG2B, MIGA1, MKLN1, LATS1, CHD9, TRAPPC8, CHM, SNX13, NPAT, ZNF805, ZNF644, MLH3, LTN1,
ICE1, OTULIN, LMBRD2, ELK4, BRAF, ZBTB41, MORC3, RNF169, USP34, PURA, RLIM, TRPM7, LARP1B, HOOK3, HCFC2, FANCM, PAPOLG, APC, TRAPPC11, VPS13C, ZBTB35, BDP1, CPLANE1, CPSF2, BRWD1,
ZFX, APLF, PDZD8, USP37, RLF, ATR, CCNT1, AL109923.1, ST7L, SPAG9, MIER3, BIRC6, PPP6R3, RAB3GAP2, ZBTB24, ZNF236, RBM27, STAG1, TOR1AIP2, RANBP2, XRN1, ZNF81, CEP350, TLK2, LNPK,
MSH3, ZNF800, SKIC3, UBR5, NEK4, ZNF460, FBXL4, ZNF573, TOGARAM1, MYO9A, CEP85L, RNF6, RP11-176H8.1, SENP5, ATM, ANGEL2, CLOCK, ZNF417, KRIT1, UBR1, KRR1, RUFY2, INTS2, SWT1, ZNF782,
PTPDC1, PEX13, RBM15, STYX, MAP4K3, ATAD2B, CEP192, AFG2A, DENND4C, GAPVD1, CEP97, CEP295, MBNL2, TENT2, WDR7, PHC3, RTTN, SETX, COG3, RNF180, USP45, RC3H1, EEA1, RBAK, NCOA3,
MAP3K4, RAPGEF6, TMEM33, ZC3H11A, LARP4, UTP20, GTF2A1, SPG11, PIK3CA, LRP6, PWWP2A, DDX6, MGA, FBXO28, ZNF407, PCF11, ZKSCAN5, TPP2, RSBN1, IKZF2, DENND4A, RICTOR, THADA, CDC42BPA, ANKRD17,
SPAST, RBMS3, CRYBG3, SMU1, CCDC66, PDS5A, EXOC8, POMK, ARHGEF12, ZNF398, NBAS, CREBRF, ZNF615, BLTP1, RALGAPA1, TASOR2, ATF2, AHI1, ESCO1, ZC3H12C, UBR2, XIAP, KANSL1L, CLCN3, PIK3C3,
DUTP7, MON2, AKAP9, TRIP12, ORC2, ERBIN, ZNF543, NR3C1, ZNF264, DCUN1D1, ZNF507, KLHL28, RELCH, PGGT1B, NAA16, BRD10, SMAD4, CDKAL1, YTHDC2, NUFIP2, CRNKL1, DST, DIAPH2, GPATCH2L, PPP2R5E,
GPBP1, CAMSAP2, ATP11B, RASSF8, FBXW7, ZNF780B, NUP98, BNIP2, TDRD3, ROCK2, INO80D, USP9X, NAA15, ARFGEF2, GTPBP10, ZFP30, TAS2R31, HECTD1, ANKRD13C, ACAP2, PHIP, ALMS1, ODR4, ZNF639, ARHGAP5,
CENPC, UBN2, G3BP1, DOP1A, ZNF721, SETD2, PLEKHA3, PCNX1, STRN3, JMY, NOL9, SPICE1, SLC35F5, TBC1D12, ANKRD36, TAS2R30, ZNF17, ZNF227, RRP8, TBL1XR1, CCDC18, MFN1, MTREX, CLCC1, ZNF772,
AGO3, PUS10, GOLGA4, LYST, ZNF234, FEM1C, CWF19L2, HAUS3, CRLF3, ICE2, AC083875.2, INO80, ZNF45, RNGTT, RSBN1L, ANKRD12, RIF1, ANKAR, NAA35, LIN54, ITCH, RP11-449H3.3, RAB33B, NAA25, DNAJC13
